Organism: Caenorhabditis elegans
Source: WormEnrichr library RNAi Phenotypes WormBase 2018
Set type: genes associated with a phenotype

Genes (25):
vps-28, sel-2, smn-1, rab-11.1, hgrs-1, vps-11, dyrb-1, vps-33.1, vtip-1, vha-13, saps-1, tat-1, vha-9, rab-5, vha-20, unc-108, dhc-1, vha-12, vha-8, vha-1, vps-24, vha-2, rab-11.2, vps-32.1, gldi-4

Gene set: endocytic transport defect WBPhenotype:0001422
